Organism: Mus musculus
Source: CellMarker 2.0
Tissue: Spleen
Condition: normal

Marker genes (1):
- Ptprc (protein tyrosine phosphatase receptor type C): experiment (PMID 32477354)

Cell type: Myeloid cell, Spleen
Cell Ontology: CL:0000763
Papers: Scald Injury-Induced T Cell Dysfunction Can Be Mitigated by Gr1 + Cell Depletion and Blockage of CD47/CD172a Signaling. Frontiers in immunology 2020 (PMID 32477354)
